Organism: Homo sapiens
Source: Harmonizome dataset GO Biological Process Annotations
Set type: biological process
Association: gene-biological process associations from curated gene annotations
Measurement: association by literature curation

Genes (174):
DDC, AKT1, HAS1, EDN1, PDGFB, OPRD1, VIL1, RAB35, PRKD1, DSTYK, RPS6KB1, TNMD, RAPGEF2, GATA5, FLT1, THBS1, SFRP1, TWIST1, DLL4, EGFR, COL4A2, MICALL1, LHX1, BDNF, CIB1,
XCL1, PFN1, URI1, SMAD5, ANKRD1, PDE3A, FBN1, ACVRL1, GATA6, EPB41L5, COL1A1, TNFRSF1B, SOX6, KDR, RUNX2, TGFB1, HYAL1, SIRT2, CAT, ACVR2A, NTRK2, HTR3A, GAS6, EMD, CCL5,
EGR3, MT1G, YES1, PLCG1, ZEB1, SNCA, HYAL2, EHD4, VCAM1, CX3CR1, GDF2, NRP1, DLX5, MAPK9, TBX1, GAREM1, ZPR1, INSR, HSPB1, MYOCD, CRIPTO, PAX6, MSX2, WNT10A, ITGB1BP1,
CD44, NR4A1, BECN1, BMP2, MYOG, SPARC, LRP8, PAX9, IQGAP1, NOX4, MAGI2, TWF2, SOX9, BAG4, CXCL8, SMAD7, STK16, PDE2A, MCM7, KLF4, FEZ1, WNT5A, ACAP2, MAPK7, PHOX2B,
EGR1, CCL2, DAB2IP, PDCD5, FLT4, SNAI2, INPP5K, CALCA, CLEC3B, CAD, DAB2, SPHK1, WWOX, COL2A1, WNT2, HEYL, SOX5, FYN, ARG1, ERN1, PAX2, GATA3, RAMP2, STAR, EHD1,
RAPGEF1, BMP4, BGLAP, NTRK1, NOTCH1, IBSP, PDPK1, SETX, CTNNB1, SMAD1, MEF2C, HTRA2, PRKD2, MED1, ANGPT2, TGFBR1, TH, MAPK14, APOE, WNT7A, ADAMTS12, DTYMK, BCAR1, RUNX1, MAP2K5,
NOG, SCX, WNT4, SRC, GAS1, ADAMTS7, CPS1, RIPK1, KIDINS220, PDGFRB, VEGFA, CER1, STMN2, EEF1A1, RAP1A, CYP11A1, HAS2, STAT5B, HGF, MAPKAPK2, PLK5, LIMS1, TMEM100, NOS1

Gene list: cellular response to growth factor stimulus
Any process that results in a change in state or activity of a cell (in terms of movement, secretion, enzyme production, gene expression, etc.) as a result of a growth factor stimulus. (Gene Ontology, GO_0071363)
Link: http://amigo.geneontology.org/amigo/term/GO:0071363
